Organism: Aspergillus nidulans FGSC A4
Source: Gene Ontology annotations
Aspect: biological process
Evidence codes: IBA biological aspect of ancestor

Genes annotated directly (1):
- ANIA_05906 (putative U-box domain protein): involved in, IBA

GO term: positive regulation of proteolysis
Any process that activates or increases the frequency, rate or extent of the hydrolysis of a peptide bond or bonds within a protein.
Identifier: GO:0045862
Synonyms: positive regulation of peptidolysis; up regulation of proteolysis; up-regulation of proteolysis; upregulation of proteolysis
Parent terms: is a regulation of proteolysis; is a positive regulation of protein metabolic process
Regulates: positively regulates proteolysis
